GO term: cell-cell adhesion mediator activity
Species: Sus scrofa
Database: Gene Ontology annotations
Description: The binding by a cell-adhesion protein on the cell surface to an extracellular component of a different cell, to mediate adhesion of the cell to another cell.
Identifier: GO:0098632
Synonyms: cell-cell adhesion molecule; protein binding involved in cell-cell adhesion
Parent terms: is a cell adhesion mediator activity
Child terms with annotated genes: protein binding involved in heterotypic cell-cell adhesion (1); cadherin binding involved in cell-cell adhesion (1)
Aspect: molecular function
Evidence codes: IBA biological aspect of ancestor; IEA electronic annotation

Genes annotated directly (1):
- LOC100517427: enables, IEA; IBA

Genes annotated directly: enables, IEA (4):
CD200 CD47 IGSF9 PLXNB3

Genes annotated directly: enables, IBA (19):
- NFASC (neurofascin)
- DSCAML1 (DS cell adhesion molecule like 1)
- CNTN1 (contactin 1)
- MYOT (myotilin)
- NINJ1 (ninjurin 1)
- CNTN4 (contactin 4)
- NRCAM (neuronal cell adhesion molecule)
- DSCAM (DS cell adhesion molecule)
- CLDN9 (claudin 9)
- LINGO2 (leucine rich repeat and Ig domain containing 2)
- NEXN (nexilin F-actin binding protein)
- LRRC4 (leucine rich repeat containing 4)
- PAPLN (papilin, proteoglycan like sulfated glycoprotein)
- CLSTN2 (calsyntenin 2)
- CNTN5 (contactin 5)
- CNTN6 (contactin 6)
- LRRC4B (leucine rich repeat containing 4B)
- CHL1 (cell adhesion molecule L1 like)
- LRFN1 (leucine rich repeat and fibronectin type III domain containing 1)

Genes annotated directly: enables, IBA; IEA (4):
ESAM, CLSTN3, LRRC4C, JAM3

Further genes annotated to more specific terms (2):
GLDN, EPCAM
